lncGALM (long independently transcribed non-coding RNA 1605)
Homo sapiens, LncTarD

Positively regulated targets (2):
- ZEB1 (zinc finger E-box binding homeobox 1): Gallbladder cancer, ceRNA(miR-200), cell invasion(+);cell migration(+);epithelial to mesenchymal transition(+); PMID 33252861
- ZEB2 (zinc finger E-box binding homeobox 2): Gallbladder cancer, ceRNA(miR-200), cell invasion(+);cell migration(+);epithelial to mesenchymal transition(+); PMID 33252861

Negatively regulated targets (1):
- IL-1ª┬: Gallbladder cancer, transcriptional regulation, apoptosis process(+); PMID 33252861
